Organism: Rattus norvegicus
Source: miEAA, GO Annotations indirect mature

microRNAs (1):
- rno-miR-21-5p

microRNA set: negative regulation of T-helper 17 type immune response (GO:2000317)
